cell morphogenesis involved in conjugation with cellular fusion
Candida tropicalis MYA-3404, Gene Ontology annotations

The change in form (cell shape and size) that occurs during sexual reproduction in order to facilitate direct contact between the compatible mating types in organisms that undergo conjugation cellular fusion.

Identifier: GO:0000753
Parent terms: is a cell morphogenesis; part of conjugation with cellular fusion
Aspect: biological process
Evidence codes: IEA electronic annotation

Genes annotated directly (3):
- CAG1 (guanine nucleotide-binding protein subunit alpha): acts upstream of or within, IEA
- MFALPHA (mating pheromone alpha): acts upstream of or within, IEA
- STE4 (G protein subunit beta): acts upstream of or within, IEA
